cyclic GMP biosynthesis
Mus musculus, MouseCyc, ConsensusPathDB

Genes (16):
Pde6a, Gucy2e, Gucy1a1, Gucy1a2, Gucy1b2, Pde6c, Pde9a, Gucy2d, Gucy2g, Gucy2c, Npr2, Npr1, Pde6b, Gucy1b1, Gucy2f, Pde5a
